EFO21
Homo sapiens, Harmonizome dataset CCLE Cell Line Gene Mutation Profiles

disease: cystoadenocarcinoma (Cell Line Ontology, CLO_0002892)

Set type: cell line
Association: gene-cell line associations by mutation of gene in cell line
Measurement: gene mutation by hybrid capture sequencing

Genes (54):
AAK1 ADAM28 CCR1 CCR6 CDK11B CDK20 CEP43 CLTCL1 CREB3L2 DACH1 EIF4E FANCD2 FLI1 FLNA FSCB GPHN GUCY2C HIF1A IL21R ITPR2 LIFR MAF MAML2 MAML3 MAP3K1
MYH11 NCAM1 NCOA3 NEK3 NKD2 NUMA1 PCDH15 PCNA PDE4DIP PKHD1 PRKACB PRKD2 PTPRU RELA RPS6KB1 RPS6KL1 SNX19 STK31 TCF21 TEC TPR TRPS1 TSC1 TTN VEGFC
WRN YWHAH ZNF276 ZNF423
